Organism: Homo sapiens
Source: Enrichr library lncHUB lncRNA Co-Expression
Set type: genes whose expression correlates most with the named gene across public RNA-seq samples
Resource: https://amp.pharm.mssm.edu/lnchub/

Genes (100):
- AHDC1 (AT-hook DNA binding motif containing 1)
- ARHGEF17 (Rho guanine nucleotide exchange factor 17)
- ASB18 (ankyrin repeat and SOCS box containing 18)
- BNC2 (basonuclin zinc finger protein 2)
- BTBD19 (BTB domain containing 19)
- C20orf203 (chromosome 20 open reading frame 203)
- CALHM2 (calcium homeostasis modulator family member 2)
- CATSPER4 (cation channel sperm associated 4)
- CBLL2 (Cbl proto-oncogene like 2)
- CCDC27 (coiled-coil domain containing 27)
- CDKN1C (cyclin dependent kinase inhibitor 1C)
- CEP126 (centrosomal protein 126)
- CIC (capicua transcriptional repressor)
- COX8C (cytochrome c oxidase subunit 8C)
- CRX (cone-rod homeobox)
- CST8 (cystatin 8)
- CYLC2 (cylicin 2)
- DAND5 (DAN domain BMP antagonist family member 5)
- DAOA (D-amino acid oxidase activator)
- DEFB105A (defensin beta 105A)
- DEFB118 (defensin beta 118)
- DEPDC4 (DEP domain containing 4)
- DKKL1 (dickkopf like acrosomal protein 1)
- DUSP19 (dual specificity phosphatase 19)
- EBF1 (EBF transcription factor 1)
- FAM221B (family with sequence similarity 221 member B)
- FBXO16 (F-box protein 16)
- GJD4 (gap junction protein delta 4)
- GLT6D1 (glycosyltransferase 6 domain containing 1)
- GOLGA6A (golgin A6 family member A)
- GOLGA6B (golgin A6 family member B)
- GOLGA6C (golgin A6 family member C)
- GOLGA6D (golgin A6 family member D)
- GOLGA6L2 (golgin A6 family like 2)
- GOLGA8F (golgin A8 family member F)
- GOLGA8G (golgin A8 family member G)
- GTF2IRD2 (GTF2I repeat domain containing 2)
- GTF2IRD2B (GTF2I repeat domain containing 2B)
- GVQW3 (GVQW motif containing 3)
- HDAC7 (histone deacetylase 7)
- HOXD3 (homeobox D3)
- KANK2 (KN motif and ankyrin repeat domains 2)
- KCNAB3 (potassium voltage-gated channel subfamily A regulatory beta subunit 3)
- KCNC4 (potassium voltage-gated channel subfamily C member 4)
- KIR3DX1 (killer cell immunoglobulin like receptor, three Ig domains X1 (pseudogene))
- LDB1 (LIM domain binding 1)
- LYPD4 (LY6/PLAUR domain containing 4)
- MECP2 (methyl-CpG binding protein 2)
- MEIS1 (Meis homeobox 1)
- MSANTD1 (Myb/SANT DNA binding domain containing 1)
- NFIC (nuclear factor I C)
- NFILZ (NFIL3 like basic leucine zipper)
- NPIPA1 (nuclear pore complex interacting protein family member A1)
- NPR1 (natriuretic peptide receptor 1)
- NXNL2 (nucleoredoxin like 2)
- OR10K1 (olfactory receptor family 10 subfamily K member 1)
- OR2B3 (olfactory receptor family 2 subfamily B member 3)
- OR4K2 (olfactory receptor family 4 subfamily K member 2)
- OR5A1 (olfactory receptor family 5 subfamily A member 1)
- OR5W2 (olfactory receptor family 5 subfamily W member 2)
- OR6S1 (olfactory receptor family 6 subfamily S member 1)
- OR9Q1 (olfactory receptor family 9 subfamily Q member 1)
- PBX2 (PBX homeobox 2)
- PCDHB1 (protocadherin beta 1)
- PPFIA4 (PPFI scaffold protein A4)
- PPP5D1P (PPP5 tetratricopeptide repeat domain containing 1, pseudogene)
- PROP1 (PROP paired-like homeobox 1)
- PRSS37 (serine protease 37)
- RBFOX2 (RNA binding fox-1 homolog 2)
- RSPO1 (R-spondin 1)
- SEC14L3 (SEC14 like lipid binding 3)
- SERTM2 (serine rich and transmembrane domain containing 2)
- SHOX (SHOX homeobox)
- SIAH3 (siah E3 ubiquitin protein ligase family member 3)
- SKIDA1 (SKI/DACH domain containing 1)
- SLC19A4P (solute carrier family 19 member 4, pseudogene)
- SLC35G3 (solute carrier family 35 member G3)
- SLC35G4 (solute carrier family 35 member G4)
- SLC35G5 (solute carrier family 35 member G5)
- SLC9C2 (solute carrier family 9 member C2 (putative))
- SPATA3 (spermatogenesis associated 3)
- SSBP3 (single stranded DNA binding protein 3)
- SSPN (sarcospan)
- SYNPO (synaptopodin)
- TAAR5 (trace amine associated receptor 5)
- TBC1D17 (TBC1 domain family member 17)
- TBX19 (T-box transcription factor 19)
- TCF23 (transcription factor 23)
- TEX54 (testis expressed 54)
- TMEM225 (transmembrane protein 225)
- TMEM271 (transmembrane protein 271)
- TNS2 (tensin 2)
- TRIM75 (tripartite motif containing 75)
- TTC28 (tetratricopeptide repeat domain 28)
- WT1 (WT1 transcription factor)
- ZBTB46 (zinc finger and BTB domain containing 46)
- ZFHX2 (zinc finger homeobox 2)
- ZNF280D (zinc finger protein 280D)
- ZNF483 (zinc finger protein 483)
- ZNF83 (zinc finger protein 83)

Gene set: LINC01656
